alpha thalassemia-X-linked intellectual disability syndrome
Xenopus tropicalis, Alliance of Genome Resources disease annotations

A syndrome characterized by a variable phenotype including distinctive craniofacial features, genital anomalies, hypotonia, and mild-to-profound developmental delay or intellectual disability, and alpha thalassemia that has material basis in mutation in the ATRX gene on Xq21.

Identifier: DOID:0110030
Synonyms: alpha-thalassemia/intellectual disability syndrome; alpha-thalassemia-mental retardation syndrome, nondeletion type; alpha-thalassemia mental retardation syndrome, non deletion type, X-linked; alpha-thalassemia-mental retardation syndrome, nondeletion type, X-linked; alpha-thalassemia-mental retardation, X-linked; Alpha-thalassemia X-linked mental retardation syndrome
Parent terms: is a X-linked dominant disease; is a alpha thalassemia; is a syndrome; is a X-Linked Intellectual Developmental Disorders
Evidence codes: IEA electronic annotation

Associated genes (1):
- atrx (ATRX chromatin remodeler): implicated via orthology, IEA based on ATRX (Hsa), Atrx (Mmu), atrx (Dre)
